# Hydrogen

Organism: Homo sapiens
Source: DSigDB
Evidence: text mining of abstracts

Genes named with it (187):
- DNMT1: PMID 20505864, 23356516, 22674614, 23347280, 23019452, 21469159
- PHETA1 (PH domain containing endocytic trafficking adaptor 1): PMID 22429570, 20828182, 23188656, 23648063, 24209933, 24751523
- HEBP1: PMID 24829918, 23318954, 22505328, 20657484, 23117207, 23248671
- XDH: PMID 23076715, 22483591, 20039101, 20039101, 20726841, 20809543
- RHCE: PMID 23407648, 24838221, 20596565, 23420023, 24638848, 24045290
- ACP2: PMID 24328091, 24631727, 21261291, 23781107, 24445284, 20936866
- IGLL2P: PMID 20082389, 24270426, 22309054, 22719406, 24224527, 22058906
- DPP4: PMID 21996517, 20658502, 21764322, 22381062, 23607811, 24132212
- MMP8: PMID 21754150, 21754456, 23468777, 21287212, 21754762, 21639084
- MALAT1: PMID 20701355, 19862810, 24329071, 20151739, 22607493, 21633735
- PR@: PMID 22113397, 20509706, 21806149, 23181325, 23822311, 21341853
- AATF: PMID 24974116, 20061157, 21896761, 24836068, 20886866, 21505234
- KDR: PMID 21324683, 20846090, 24269511, 22916091, 22376051, 23895055
- BCL2: PMID 21473852, 20476796, 21936009, 22648632, 24028527, 20728251
- PSMA7: PMID 22615146, 22065760, 22090985, 22467566, 21043507, 21648401
- ATP8A2: PMID 24823615, 21090637, 23064223, 22891787, 23717558, 20117004
- LNPEP (leucyl and cystinyl aminopeptidase): PMID 22242947, 21451234, 24068464, 24432762, 22119878, 20039665
- AKR1B1: PMID 23511424, 23305396, 24974084, 20546840, 20863730, 20457944
- HMGN4: PMID 22038936, 22136274, 24285519, 23128505, 24931048, 24078180
- MTR (5-methyltetrahydrofolate-homocysteine methyltransferase): PMID 21375449, 21317021, 23764826, 22872137, 24602691, 21294847
- TAF8: PMID 22959623, 22630605, 20851705, 24720884, 21158418, 20187654
- KAT8: PMID 24535162, 20527946, 22618965, 21218227, 21247087, 19918824
- DDR2: PMID 23032298, 24138419, 20117004, 21427467, 20924626, 20519201
- KRT6B: PMID 22719540, 22719682, 21528414, 24944093, 24039010, 24055025
- ACE: PMID 21621881, 23647543, 24603692, 20599761, 21728992, 23660814
- DSC2: PMID 22349254, 22719318, 20055364, 20961129, 21360315, 20091821
- ITIH4: PMID 22957718, 23862963, 23360431, 23944979, 23151632, 23297802
- PPARG: PMID 20402657, 23690982, 20527969, 20527969, 19647263, 22480361
- TP53: PMID 20166676, 20166676, 23365691, 20403587, 20403587, 23974096
- EIF4A1: PMID 24379412, 21965542, 21965542, 21661078, 21454508, 21454508
- FEZF1: PMID 24807477, 22052298, 23812871, 20871933, 23365598, 24370099
- MTG1: PMID 21942818, 24442446, 22222484, 21112298, 25099813, 21094652
- ALB: PMID 22044242, 21640635, 22645764, 22160573, 22268724, 23816239
- ERBB2: PMID 19969399, 22251826, 23187687, 20626407, 20213331, 23911931
- CYP2B6: PMID 24285530, 21875141, 21392520, 23362213, 23194251, 22150106
- PAH: PMID 22057226, 21431140, 23537590, 24631616, 20589277, 24953850
- EMCN: PMID 22416952, 20978916, 24677356, 21235490, 23270379, 23270379
- BBS9: PMID 19758782, 24216208, 23841500, 20801340, 24061944, 24896646
- PRDX1: PMID 23055024, 23316297, 20712415, 21810466, 20643143, 22429898
- CPB1: PMID 21557263, 22986633, 25082539, 23085168, 22927229, 24403017
- PES1: PMID 21786796, 22294155, 24832269, 20379578, 23223355, 22591243
- DSG3: PMID 22838647, 21669439, 22996666, 22394080, 22374869, 21567622
- CMPK1: PMID 20364843, 24138632, 20013135, 21678582, 23348572, 23532002
- HAVCR1: PMID 23868289, 21698673, 20970429, 24813614, 24829508, 22574817
- SIGLEC7: PMID 23194297, 23194297, 21850718, 21213249, 21213249, 23615903
- CSH1: PMID 20822120, 20357408, 21968575, 22208272, 22197550, 23971865
- HSPA4: PMID 23562829, 23399534, 19920147, 20628775, 22354036, 20146531
- SOD1: PMID 20812751, 21322690, 22388820, 21644583, 22708907, 21384977
- RHOD: PMID 20395291, 20303644, 24725156, 24512648, 22047329, 23252338
- ACHE: PMID 24059299, 20140002, 21251245, 20839017, 22483282, 22808117
- RNASEH2A: PMID 20393763, 21795584, 22093283, 24712558, 23148532, 24132574
- ACKR5: PMID 20388631, 21800580, 22916824, 20971036, 22610518, 23715591
- PTPN1 (protein tyrosine phosphatase non-receptor type 1): PMID 20797859, 21453996, 21453996, 24012873, 24012873, 22583779
- LYZ: PMID 20146274, 20056171, 21488623, 22093234, 20509696, 23062108
- CFB (complement factor B): PMID 24721492, 20566514, 20566516, 22565693, 23353037, 23563918
- PVALB: PMID 22181198, 20687662, 22873060, 20572017, 23505347, 21599201
- ACOX2: PMID 24224850, 24224850, 24165121, 24635768, 20299460, 21805859
- TAS2R62P (taste 2 receptor member 62, pseudogene): PMID 21341325, 23421521, 23695436, 20843096, 23075617, 24511384
- GTF2A1L: PMID 24466659, 22190476, 22172282, 20443642, 24245169, 23092929
- CBS: PMID 22059377, 22418695, 22288462, 23212236, 24320320, 20609606
- MAPK3: PMID 19906645, 23988352, 23524254, 22648000, 20061536, 24391764
- SLC52A2: PMID 22244590, 21601449, 21795053, 23360431, 23416003, 23429346
- MMP2: PMID 24028622, 24028622, 23484211, 24721310, 24721310, 22658537
- USO1 (USO1 vesicle transport factor): PMID 22006033, 23108701, 24939613, 22755049, 20351101, 23256898
- GLRX (glutaredoxin): PMID 20096772, 20530482, 22966829, 22966829, 22966829, 22966829
- CYP2C8: PMID 23349037, 22514274, 22491306, 20839301, 22017508, 20180550
- IGHV3-16: PMID 22492361, 20048411, 23363072, 22087634, 22772828, 20449320
- PRSS3 (serine protease 3): PMID 22083424, 20033266, 23161653, 20550911, 23477410, 23256852
- GCK: PMID 21877740, 21612782, 24507595, 21813277, 21612285, 24336421
- HERC2 (HECT and RLD domain containing E3 ubiquitin protein ligase 2): PMID 19609577, 23851177, 24971718, 24835936, 22732408, 22732408
- PGP: PMID 23887622, 24975933, 23795003, 20095592, 20061536, 23563626
- CDT1: PMID 23465612, 21527534, 24066798, 21964185, 24366667, 23095256
- PTGS1: PMID 23473947, 23559751, 23559751, 23289393, 23706267, 23473504
- PRDX2: PMID 22032174, 20358555, 22929126, 23145167, 22489963, 23085224
- CDK2: PMID 19879023, 20235592, 22368708, 20153225, 21999515, 22368399
- TFF2: PMID 21644241, 23647823, 23170891, 23565155, 22229911, 19857576
- TPM3: PMID 22315215, 20822833, 21852241, 21365223, 20512399, 20512399
- ALOX5: PMID 22519663, 24059300, 24480307, 24480307, 23871907, 23871907
- SNRPB: PMID 21216594, 21588809, 21305277, 24672398, 24112628, 23334014
- DECR1: PMID 20463892, 21376011, 21276867, 22039508, 23703438, 21606330
- EREG: PMID 20419203, 23049747, 20189871, 21601234, 20707409, 20707409
- NOC2L (NOC2 like nucleolar associated transcriptional repressor): PMID 23260672, 24110207, 24467167, 21274954, 23866904, 20591726
- PARN: PMID 23723823, 23468749, 23955896, 20735121, 23795031, 24919772
- F9: PMID 20156458, 20100510, 19705259, 23061093, 21970497, 21806031
- NONO: PMID 20844983, 21500789, 21500789, 23796348, 20230833, 20230833
- SLC25A16: PMID 21636124, 23245885, 21133135, 21332191, 23151204, 21341673
- IL5: PMID 24591216, 24586793, 20226573, 20226573, 23202848, 20472438
- CBL: PMID 21691811, 21113965, 22244763, 22234331, 21592078, 23521110
- CCL28: PMID 20150709, 22609714, 21036036, 21278465, 21974881, 20537524
- HBB: PMID 21126033, 20204684, 19787443, 23466235, 22465778, 21684727
- OXA1L (OXA1L mitochondrial inner membrane insertase): PMID 24463239, 24745377, 20718051, 20931763, 22834570, 22169567
- MPO: PMID 24301765, 24984497, 23240001, 20388631, 23316297, 23845480
- MAS1 (MAS1 proto-oncogene, G protein-coupled receptor): PMID 20165772, 21608973, 20445917, 21549576, 22456532, 22374911
- ICAM1: PMID 22956999, 20304924, 23273744, 23983797, 23146304, 23955545
- PLXNA3: PMID 20178354, 21655633, 22220105, 23574252, 22487968, 22608009
- PMP2: PMID 21155597, 20505864, 22336045, 24506527, 24736673, 20441279
- FES: PMID 22385275, 22385275, 24172032, 22588726, 23011608, 21381884
- NSG1: PMID 23723820, 24061381, 25019557, 24594730, 24860291, 23832026
- SPAG17: PMID 22868451, 24764832, 24454037, 24867685, 25052811, 23634088
- GPX1: PMID 23122870, 21493660, 22372825, 23870948, 23325454, 20639199
- DHRS9: PMID 23676062, 24832237, 24892548, 21253892, 21048087, 21392506
- HPD: PMID 22182469, 22563413, 22746095, 22060548, 23649626, 22271461
- CDCA7L (cell division cycle associated 7 like): PMID 24900836, 23676062, 21725752, 22069376, 21980375, 22153504
- IRF6: PMID 22860058, 22931625, 21167813, 24856303, 21262374, 22227329
- DHFR: PMID 22060818, 24252106, 20047317, 22189917, 22171795, 21612373
- C12orf57: PMID 22921436, 23581497, 23877276, 23200733, 23872659, 22514001
- FTO: PMID 24525919, 22951526, 24123374, 23465192, 24923328, 23783365
- TXN: PMID 23752465, 22863419, 20096772, 22746677, 24999795, 23642141
- CYLD (CYLD lysine 63 deubiquitinase): PMID 23335352, 23012645, 20582335, 22807142, 21677604, 24786493
- DNER: PMID 20852805, 21180693, 21474873, 22686576, 20638962, 20364849
- ATP4A: PMID 22091198, 22890175, 21113780, 21761868, 23808953, 22043856
- TNF: PMID 22296736, 20179991, 23750094, 23132416, 21417339, 25020231
- GRHPR: PMID 23305396, 24116565, 24055079, 22996278, 23843904, 24666100
- OPTN (optineurin): PMID 23462097, 21247217, 21355573, 21257809, 21890895, 22076333
- APP: PMID 22168945, 20381362, 20806954, 24804511, 23198745, 21210971
- HSD17B6: PMID 22992749, 24632943, 20959106, 23030959, 21795810, 23703438
- F3 (coagulation factor III, tissue factor): PMID 21567490, 24806731, 20569990, 21587732, 21972137, 20045964
- RHO: PMID 24252597, 23000918, 23826519, 22428120, 24533671, 20936804
- VEGFA: PMID 21445997, 23773716, 20162714, 19647263, 22916091, 22156508
- KLK8: PMID 20122887, 21366529, 20043681, 22199616, 24104855, 22807404
- TRAPPC9: PMID 20621103, 23911818, 24955438, 21381785, 21445661, 21445661
- POLD4 (DNA polymerase delta 4, accessory subunit): PMID 22014550, 22642504, 22680637, 22154891, 22946566, 22097958
- TNPO1: PMID 18769881, 19965883, 22679286, 23978741, 19961829, 19961829
- IGLL3P (immunoglobulin lambda like polypeptide 3, pseudogene): PMID 20418627, 21428292, 22802162, 21754228, 21588436, 23476611
- TYR: PMID 23302637, 23434549, 20493688, 22995823, 24912720, 22313842
- TUBE1: PMID 21523542, 23809851, 23634116, 23420044, 24478043, 24657567
- HMOX1: PMID 24829918, 21801961, 23475767, 21956195, 19917515, 20657484
- KRIT1: PMID 24419375, 21656570, 22253228, 24564209, 24702583, 20048169
- IL6: PMID 23121335, 24685114, 23316300, 23503500, 22648259, 19889821
- ACSM3: PMID 24675595, 23460024, 21413740, 23822266, 22520505, 24632943
- CYSLTR2: PMID 24375409, 21300722, 23184947, 23740770, 22056747, 22003888
- SGSM3: PMID 21047694, 20811987, 22936607, 22111877, 24740791, 20024934
- AURKB: PMID 24901037, 20153226, 19796713, 21791009, 22868753, 23343195
- APRT (adenine phosphoribosyltransferase): PMID 23880956, 20738312, 22963267, 20443609, 24076403, 24704253
- CYGB: PMID 22960693, 20429613, 21875141, 20839301, 22208529, 25000094
- GCG: PMID 20156459, 23229867, 20649595, 20649595, 22326794, 22639973
- CYREN: PMID 23138689, 24808229, 20393229, 24445613, 22452702, 20859994
- GLUD1: PMID 22091984, 20620150, 20620150, 24814642, 22525098, 23879525
- CBX8: PMID 22571261, 24944093, 24758034, 24758034, 23994323, 20018812
- PI3: PMID 20483641, 20690631, 21630381, 21542797, 21431184, 21154900
- SLC25A20 (solute carrier family 25 member 20): PMID 24289143, 22343084, 21812062, 23119238, 20211257, 20446009
- ESR1 (estrogen receptor 1): PMID 22061644, 21329427, 22503158, 23137989, 23467020, 24725156
- MINDY3 (MINDY lysine 48 deubiquitinase 3): PMID 21682342, 22531842, 24090419, 21072437, 21237448, 20629007
- NUCKS1 (nuclear casein kinase and cyclin dependent kinase substrate 1): PMID 24316495, 24399226, 22138919, 22807842, 21836956, 22382547
- WDTC1: PMID 23880956, 21245541, 22095702, 19944703, 20610387, 21557314
- TACR2: PMID 21690352, 22809334, 20112422, 23740770, 20571679, 23153179
- TBX1: PMID 21308132, 21413727, 24184625, 22842509, 22465772, 23380147
- VDR: PMID 21795053, 20693691, 20211257, 20947009, 24865943, 22206814
- CASP3: PMID 23221861, 22237279, 24331711, 22146222, 21809560, 23668018
- NLN: PMID 23261626, 24892527, 23053006, 24364476, 23747902, 24564425
- COX8C: PMID 22463422, 20187617, 22612449, 21231184, 21142165, 20632741
- LCT: PMID 22108417, 22211845, 21245886, 22773960, 23917444, 22481679
- S100A10: PMID 21588433, 20121272, 21301707, 20668402, 22006406, 23016930
- POLD3: PMID 24283437, 19466613, 21675712, 25003708, 22605964, 22455062
- CSN2: PMID 21942024, 22884001, 22103859, 23790885, 22916883, 22421636
- ISYNA1: PMID 20387553, 21310962, 22300432, 21512745, 21188074, 23504664
- DLD: PMID 21415475, 21612285, 23917444, 23206038, 21530782, 22609565
- TWNK: PMID 22145987, 21751806, 24954236, 22282132, 23679439, 22107340
- SLC7A1: PMID 24359087, 20800878, 23122870, 22150823, 22298789, 22146965
- PDXP: PMID 22024381, 21539911, 22560021, 22429898, 19819903, 23956983
- CYCS: PMID 20704302, 22235835, 22996666, 22121744, 22054221, 21228009
- CXCR1: PMID 22374680, 21580570, 22199790, 21754154, 21754779, 21754821
- TAOK1 (TAO kinase 1): PMID 21368362, 21737342, 21795584, 24835929, 22945426, 22813988
- HOPX: PMID 20429561, 21417373, 21740637, 21823714, 23822308, 23909621
- ABCA1: PMID 21967481, 22368708, 24900510, 20949043, 23448206, 21381884
- ROS1: PMID 21687512, 23046382, 19781922, 24066973, 21359681, 22721274
- NR4A3: PMID 23494397, 24068473, 21495712, 20694238, 24296031, 24485059
- INS: PMID 20184139, 22995502, 21332191, 21666259, 21428460, 22084083
- SULT1A3: PMID 22111691, 21678774, 20066384, 24966033, 20586412, 21913288
- TYRP1: PMID 22054083, 20666526, 22782901, 22687924, 24361706, 25025400
- TTR: PMID 22248451, 22102249, 21842493, 24632442, 24422526, 23776223
- LDHA: PMID 20155895, 24601770, 22511351, 22506707, 22113466, 23435805
- CD4: PMID 23697416, 23559827, 23297802, 20660185, 20677318, 23008694
- ATP1B1: PMID 24405701, 24007343, 24007343, 24165121, 23462150, 22166216
- SLC9A7: PMID 21726200, 21726200, 21726200, 20632170, 24740791, 20404220
- ATR: PMID 23450779, 23434553, 22126365, 20232849, 21819779, 20066348
- HDAC2: PMID 22125384, 22465091, 22253009, 24476311, 23893931, 23893931
- EGFR: PMID 21824331, 21824331, 20634077, 24853453, 21400356, 23978138
- IDE: PMID 20380468, 23077523, 21588684, 21409189, 23184735, 22926267
- NDUFA5 (NADH:ubiquinone oxidoreductase subunit A5): PMID 21276867, 21875112, 20853105, 22592776, 20662387, 24999792
- MAOB: PMID 23325700, 23325700, 20522954, 23719474, 24164690, 24164690
- PDB1: PMID 21576233, 21693559, 21493660, 22069029, 23383596, 20484376
- GPSM3: PMID 22800196, 23039585, 23774611, 20541519, 24392650, 22116387
- DCLK2: PMID 23476511, 23634011, 23371865, 23459342, 23781794, 24457903
- PTK2B: PMID 20153226, 20153226, 23507201, 21599437, 20347317, 23220480
- MMP9: PMID 24473069, 24473069, 21359681, 20423721, 22287575, 23224743
- HDX: PMID 22131230, 22692830, 24715628, 21951784, 22227798, 21859100
